Organism: Caenorhabditis elegans
Source: Gene Ontology annotations
Aspect: biological process
Evidence codes: IDA direct assay

Genes annotated directly (3):
- gld-2 (Poly(A) RNA polymerase gld-2;polynucleotide adenylyltransferase): involved in, IDA PMID:12239571; IDA PMID:19221201; IDA PMID:26124149
- gld-3 (Defective in germ line development protein 3): involved in, IDA PMID:12239571; IDA PMID:26124149
- gld-4 (Poly(A) RNA polymerase gld-4): involved in, IDA PMID:19339688

GO term: cytosolic mRNA polyadenylation
Any process by which dormant, translationally inactive mRNAs become activated, or mRNAs become stabilized, via the elongation of their poly(A) tails in the cytosol.
Identifier: GO:0180011
Parent terms: is a mRNA metabolic process
